synaptobrevin 2-SNAP-25-syntaxin-1a complex (GO:0070044)
Rattus norvegicus, miEAA, GO Annotations indirect mature

microRNAs (8):
- rno-miR-128-3p
- rno-miR-146a-5p
- rno-miR-24-3p
- rno-miR-298-5p
- rno-miR-29a-3p
- rno-miR-29b-3p
- rno-miR-29c-3p
- rno-miR-497-5p
